Set: GOBP_PHOSPHATIDYLINOSITOL_BIOSYNTHETIC_PROCESS
Species: Mus musculus
Database: MSigDB 2026.2.Mm, GO biological process
Description: phosphatidylinositol biosynthetic process
Exact source: GO:0006661

Members (20):
Cdipt, Cds1, Dgke, Htr2a, Htr2b, Htr2c, Impa1, Inppl1, Mboat7, Mtmr3, Mtmr4, Pdgfa, Pdgfb, Pi4k2a, Pip5k1a, Pip5k1b, Pip5k1c, Plcg2, Sh3yl1, Vac14
